Gene list: embryo
Species: Drosophila melanogaster
Database: FlyEnrichr library Anatomy GeneRIF
Set type: genes linked to the term through PubMed papers that mention both

Genes (86):
- Mbs (Myosin binding subunit)
- GluRIIB (Glutamate receptor IIB)
- bnl (branchless)
- Ubx (Ultrabithorax)
- dlg1 (discs large 1)
- eve (even skipped)
- vas (vasa)
- asf1 (anti-silencing factor 1)
- fzr (fizzy-related)
- msps (mini spindles)
- Mlc-c (Myosin light chain cytoplasmic)
- bcd (bicoid)
- Delta (delta)
- dl (dorsal)
- scaf (scarface)
- T48 (Transcript 48)
- abd-A (abdominal A)
- Fancm (Fanconi anemia group M helicase)
- aPKC (atypical protein kinase C)
- par-1 (par-1)
- tnc (tenectin)
- Cks30A (Cyclin-dependent kinase subunit 30A)
- gukh (GUK-holder)
- Fmr1 (Fragile X messenger ribonucleoprotein 1)
- E2f1 (E2F transcription factor 1)
- RhoGEF2 (Rho guanine nucleotide exchange factor 2)
- Sec5 (Secretory 5)
- crb (crumbs)
- lov (jim lovell)
- prg (piragua)
- sna (snail)
- FoxL1 (Forkhead box L1)
- hh (hedgehog)
- SAK (Sak kinase)
- foxo (forkhead box, sub-group O)
- kug (kugelei)
- mira (miranda)
- GluRIIA (Glutamate receptor IIA)
- fzr2 (fizzy-related 2)
- en (engrailed)
- CycA (Cyclin A)
- Khc (Kinesin heavy chain)
- I-2 (Inhibitor-2)
- grk (gurken)
- ave (aveugle)
- dpp (decapentaplegic)
- toy (twin of eyeless)
- oc (ocelliless)
- step (steppke)
- baz (bazooka)
- Cp36 (Chorion protein 36)
- Nopp140 (Nopp140)
- Fer2LCH (Ferritin 2 light chain homologue)
- cnn (centrosomin)
- shot (short stop)
- btl (breathless)
- tll (tailless)
- mof (males absent on the first)
- bsk (basket)
- Shmt (Serine hydroxymethyl transferase)
- hb (hunchback)
- salm (spalt major)
- Fer1HCH (Ferritin 1 heavy chain homologue)
- odd (odd skipped)
- Cdk1 (Cyclin-dependent kinase 1)
- Abd-B (Abdominal B)
- BEAF-32 (Boundary element-associated factor of 32kD)
- twi (twist)
- alpha-Cat (alpha Catenin)
- 192347
- sqh (spaghetti squash)
- cnk (connector enhancer of ksr)
- polo (polo)
- N (Notch)
- smg (smaug)
- Toll-6 (Toll-6)
- shg (shotgun)
- Egfr (Epidermal growth factor receptor)
- Hira (hira)
- pav (pavarotti)
- fog (folded gastrulation)
- Pi3K92E (Phosphatidylinositol 3-kinase 92E)
- gro (groucho)
- Su(var)205 (Suppressor of variegation 205)
- gl (glass)
- shi (shibire)
